# Cappppv

Organism: Caenorhabditis elegans
Source: Alliance of Genome Resources curated wild-type expression

Embryonic cell of pedigree Cappppv.

Genes expressed here (4):
- pha-1 (F-box domain-containing protein;FTH domain-containing protein): (Nematoda Life Stage, in situ reporter) PMID:7607088
- cwn-1 (Protein Wnt-1): (Nematoda Life Stage, RNA in situ) PMID:21653614
- egl-20 (Protein Wnt): (Nematoda Life Stage, RNA in situ) PMID:21653614
- hlh-1 (Myoblast determination protein 1 homolog): (Nematoda Life Stage, immunohistochemistry) PMID:2175254; (Nematoda Life Stage, RNA in situ) PMID:7607073

Identifier: WBbt:0006337
Parent terms: is a body wall muscle cell from C lineage; is a embryonic cell; is a VML muscle
